Organism: Homo sapiens
Source: Probes & Drugs

Targets (16):
- GABRQ (gamma-aminobutyric acid type A receptor subunit theta): biochemical pActivity 5.24
- GABRA6 (gamma-aminobutyric acid type A receptor subunit alpha6): biochemical pActivity 5.24
- GABRG3 (gamma-aminobutyric acid type A receptor subunit gamma3): biochemical pActivity 5.24
- GABRA3 (gamma-aminobutyric acid type A receptor subunit alpha3): biochemical pActivity 5.24
- GABRG1 (gamma-aminobutyric acid type A receptor subunit gamma1): biochemical pActivity 5.24
- GABRA5 (gamma-aminobutyric acid type A receptor subunit alpha5): biochemical pActivity 5.24
- GABRA4 (gamma-aminobutyric acid type A receptor subunit alpha4): biochemical pActivity 5.24
- GABRG2 (gamma-aminobutyric acid type A receptor subunit gamma2): biochemical pActivity 5.24
- GABRB2 (gamma-aminobutyric acid type A receptor subunit beta2): biochemical pActivity 5.24
- GABRP (gamma-aminobutyric acid type A receptor subunit pi): biochemical pActivity 5.24
- GABRE (gamma-aminobutyric acid type A receptor subunit epsilon): biochemical pActivity 5.24
- GABRB1 (gamma-aminobutyric acid type A receptor subunit beta1): biochemical pActivity 5.24
- GABRD (gamma-aminobutyric acid type A receptor subunit delta): biochemical pActivity 5.24
- GABRB3 (gamma-aminobutyric acid type A receptor subunit beta3): biochemical pActivity 5.24
- GABRA1 (gamma-aminobutyric acid type A receptor subunit alpha1): biochemical pActivity 5.24
- GABRA2 (gamma-aminobutyric acid type A receptor subunit alpha2): biochemical pActivity 5.24

Compound: PD182154
